purine nucleobase metabolic process
Homo sapiens, Gene Ontology annotations

The chemical reactions and pathways involving purine nucleobases, one of the two classes of nitrogen-containing ring compounds found in DNA and RNA, which include adenine and guanine.

Identifier: GO:0006144
Synonyms: purine base metabolic process; purine base metabolism
Parent terms: is a nucleobase metabolic process; is a purine-containing compound metabolic process
Child terms with annotated genes: purine nucleobase catabolic process (3); purine nucleobase biosynthetic process (10); adenine metabolic process (2); guanine metabolic process (3); hypoxanthine metabolic process (4); xanthine metabolic process (1)
Aspect: biological process
Evidence codes: IBA biological aspect of ancestor; IDA direct assay; IEA electronic annotation; IMP mutant phenotype

Genes annotated directly (4):
- ADK (adenosine kinase): involved in, IDA PMID:6246102; IDA PMID:8577746; IBA
- PRPS1 (phosphoribosyl pyrophosphate synthetase 1): involved in, IMP PMID:8253776
- ACP3 (acid phosphatase 3): involved in, IEA
- TTR (transthyretin): involved in, IBA

Further genes annotated to more specific terms (12):
HPRT1, DPYD, GMPS, ADA, PAICS, APRT, GART, QNG1, XDH, GDA, PPAT, SHMT1
